Organism: Rattus norvegicus
Source: miEAA, miRWalk GO mature

microRNAs (1):
- rno-miR-214-3p

microRNA set: GO0006072 glycerol 3 phosphate metabolic process
